Organism: Homo sapiens
Source: TFLink, small- and large-scale evidence

Targets (18):
CHCT1, CNN2, CWC15, DCLK1, DLL3, ETFBKMT, GGA2, KDM3A, NBPF1, POLD1, RAI14, S100PBP, SLC33A1, TMEM192, USP44, ZNF146, ZNF565, ZNF780A

Transcription factor: ZNF354A (zinc finger protein 354A)
